Compound: Oxybuprocaine
Species: Homo sapiens
Database: DSigDB
Evidence: PubChem bioassay activity

Targets (2):
- CYP1A2 (cytochrome P450 family 1 subfamily A member 2)
- CYP2D6 (cytochrome P450 family 2 subfamily D member 6 (gene/pseudogene)): Potency 6.3096 uM
